Transcription factor: CC2D1A (coiled-coil and C2 domain containing 1A)
Species: Homo sapiens
Database: ChEA3 tissue library, hematopoietic
Content: genes co-expressed with the factor in samples of this tissue

Co-expressed genes (300):
GALNS, RP11-96J15.1, KRTAP23-1, LRRC30, OR5AC1, RP1-172I22.1, RP11-154D9.1, OR1P1, RP11-521P1.1, OR4A19P, ACE3P, LY6D, CTD-2151A2.2, OR5B12, SLC20A1P2, OR10H4, RP11-460B17.1, OR2E1P, KRTAP11-1, OR5H3P, ANP32BP2, RP11-417J1.3, RP11-228G3.1, ATP6V0CP2, OR51B8P,
OR4A8, EPN1, RP11-19P22.2, PRSS27, CTD-2183H9.7, RBMY2NP, PRSS3P5, RP11-84O12.3, SPATA3, RP11-573C10.1, SDHCP1, KRTAP24-1, RP13-644M16.3, RNF138P2, H3-4, RP11-509P12.1, CX3CL1, DUX4L35, SPINK14, OR10Q1, CTD-2515C13.1, AC134915.1, RP5-1055C14.6, MYOD1, CTD-2007F2.1,
NBR2, HERC2P8, AC007899.3, PDE4C, HERC2P5, OR5AZ1P, CCDC141, CTD-2049O17.1, KRTAP12-1, RP11-541M12.3, RP11-206P5.2, KRT8P6, RP11-221H10.1, ZNF300P1, AC011999.1, TRIM60P13, RP11-809N15.3, PLXNA3, KRT18P67, SLC28A2, ARHGEF4, ATP5MGL, KMT5C, RP11-53M11.5, HSPA8P13,
LRTOMT, FAM3A, PRR27, USHBP1, ZCWPW2, AL353662.1, USP24P1, MAGEA10, RP11-96A1.4, NFYA, RP5-1115A15.2, RP11-2I17.1, LETM2, OR51H2P, STRA8, LRRC46, DOCK8-AS1, TBX6, OPA3, SPATA31E1, IGDCC3, PRAMEF5, RNF207, HNRNPRP2, CCDC40,
CTD-2522B17.8, CHDH, RBFOX3, PKD2L2, POM121L3P, CHST6, PHKG1P2, SCRG1, GGT6, FGFR2, CFAP74, MTND1P35, ATP1B4, HAP1, DENND2C, ONECUT3, MRPS17P1, OR4Q1P, MOGAT3, RUNDC1, FBXO27, ZNF684, KB-1980E6.2, RP11-440D17.5, MOBP,
PLA2G4C, TRPM4, PRAMEF15, NPTXR, ARHGAP42P3, CA5A, RP4-562J12.1, RP3-499B10.3, ZNF506, DMWD, HNRNPKP5, C4BPA, GABRG3, OR8B4, PSAT1P4, HNMT, TONSL, A1BG, B3GNT6, FAM8A4P, RP11-709A23.2, HAMP, ZNF444, FBXW10, ATP6V0D2,
ASCL5, CACNB3, MORN3, TMPRSS11B, TCF23, PAK4, OR4K5, PEX5L, RFTN2, CTRC, KIF19, GTF2IRD1, BCL2L14, TFAP4, LRRC36, ZBTB8B, FLG2, PCDHA5, KCTD19, PSPN, MYT1L, NUAK2, RP11-209M4.1, KIR3DX1, ZNF382,
RP11-335L23.2, C16orf78, MTCYBP7, CCDC142, SPIRE2, PRKN, SLC30A4, PNLIPRP3, FRG2JP, CLCN2, ASB15, SLC7A14, LRRC56, OR7E83P, KLB, DOCK6, XXBAC-B476C20.11, PCDHGA8, BCAS4, ZNF474, PINLYP, BEND2, TACC2, FKRP, DMRT3,
FRG2IP, RP11-488L18.6, ZFP42, CAPN10, SYNPO2L, MAPK8IP2, RP11-358L22.2, CCDC24, DENND2A, SYT14, PGBD5, ZNF286B, P2RX5-TAX1BP3, DDX25, MAST1, CTXN2, CLEC19A, AC008132.13, Z97634.3, DNAL1, TMEM130, FAAP20, TERB1, OR13I1P, CAMK2B,
UQCRHL, MRPS18BP1, RARRES2P6, SERTM1, HSD11B1L, CTD-2309H9.4, FITM2, FHIP2B, ZNF385D, RP11-281P11.1, TSPAN10, OR51D1, LIPE, KNG1, FTLP6, PNPT1P2, CCR4, CDON, LRRC74B, SLC30A2, SPATA17, AC005281.1, LHFPL5, SHISAL2A, CCDC27,
RPL5P5, AL353898.1, ZNF320, LGI1, RP11-580J4.1, PNLIPP1, SYPL2, KCNJ18, SLC25A21, DRAXIN, RP1-34L19.1, FBXO48, SLC29A4P1, SHH, RP11-325K19.6, ZNF793, CHRNB4, UVSSA, CH17-78J1.1, HSD17B13, GUSBP3, ABCC3, RP11-293F5.8, PGAM5, EML1,
LRWD1, OR51S1, SMIM31, AC009967.3, SEMA3E, ARHGAP8, TMEM105, MYH7B, MYO15A, SCN3B, ADAM29, KSR2, YWHAQP5, SULT2A1, TRIM73, OR4K14, LEP, RIMS2, RP11-87O11.1, PTGES3L, CIART, GRM6, PLXDC1, CTB-50L17.10, AC009091.1
